# increased number of epithelial cell rests of Malassez

Organism: Mus musculus
Source: Mouse Genome Informatics, Mammalian Phenotype annotations of single-gene genotypes

increased number of epithelial cell remnants derived from the fragmentation of Hertwig's epithelial root sheath during root development that persist in the periodontal ligament close to the cementum surface

Genes whose perturbation gives this phenotype (1):
- Itga11 (integrin alpha 11): Itga11<tm1Dgul>/Itga11<tm1Dgul> PMID:17420280

Identifier: MP:0030509
Synonyms: increased number of epithelial cells of Malassez; increased number of epithelial rests of Malassez
Parent terms: is a abnormal periodontal ligament morphology
